ZSCAN21 (zinc finger and SCAN domain containing 21)
Homo sapiens, ChEA3 tissue library, fibroblast

Content: genes co-expressed with the factor in samples of this tissue

Co-expressed genes (300):
RP11-240E2.2, RP11-344N17.2, RP11-359P18.2, OR2L9P, TM4SF19-DYNLT2B, NF1P11, RP11-568G11.5, RP11-136C24.1, GOLGA8F, HMGB3P10, RP11-403D15.1, HMGN2P22, RP11-331N16.1, ATP5PO, BTF3P14, RP11-629O4.1, MRPL39, RP4-560B9.4, RBPJP5, SSBP1, EXOSC1, AC008850.3, SDHB, SF3B6, RPL17P3,
AC008694.2, RP11-275F13.3, AC005722.4, PRORP, TARDBPP1, CTA-331F8.1, NDUFB8, RP11-214J9.1, PRDX1, LDHB, RP11-436J20.1, NOP16, LSM1, UBE3D, TMEM60, RP11-109N23.6, NDUFB4P5, PSMB1, ATP5F1C, ESD, MDH1, MRPS28, NDUFB9, BMS1P21, RP4-718P11.1,
NDUFB3, AKR1B1P6, TMEM242, RP11-214O14.1, NBDY, TTC1, HMGCL, PSMA4, UBB, ATRAID, CFAP36, DGUOK, LSM10, RPL15, PSMD11, GS1-164F24.1, TMEM126A, HIBCH, RPLP0P7, MTATP6P9, AIMP2, PSMA1, CSTPP1, NDUFV2, MTCH2,
FAM32A, RP11-30B1.1, MRPL22, RTCB, DEDD, RP11-342F21.1, RPL23AP8, MRPL36, TRIAP1, MRPL18, MRPL3P1, VPS25, RP11-500M8.7, RWDD2B, CTD-2619J13.1, PSMB3, MRPL27, DPCD, RP11-232L2.1, LA16C-60G3.8, RP11-927P21.7, NDUFV2P1, NDUFA12, ATP5F1B, RBM44,
PSMB5, CH507-9B2.3, RIMKLBP1, EXOSC5, MRPS18B, ZNG1A, COX6A1, RP3-329A5.1, CNKSR1, RP11-404G16.2, BUD31, UBBP5, TTC5, CDK7, NDUFA13, PDCD2L, DAD1, NUP37, MTND2P33, SNX2, SMIM26, AC009414.1, PTMAP6, RPL21P9, ACP1,
PSMC4, CTD-2046J7.1, PARK7, HMGB3P1, CDC123, TBCC, EVI2B, RP11-170N16.1, BMS1P4, RP11-6L6.2, MRPL3, SNAP47, RP11-526D8.11, PSMG2, ZC4H2, YAE1, PPIAP24, MRPL16, ERI3, ABHD10, ANXA2, SARNP, RP11-113D6.10, MYT1, CCDC192,
NDUFAF1, RPL7P53, BSCL2, COX4I1, CDKL3, MRFAP1L1, C2orf68, UTP11, EIF3I, IPO8P1, KB-1205A7.1, INTS12, RPP21, SCP2, NHLH1, THRAP3, CTD-2086L14.1, CSNK2A2, EIF3M, ZNF22, AC009303.3, RPEP1, ECI2, RP13-93L13.1, MDP1,
PGAM1P9, ST8SIA6, MAPK10, NDUFA8, RP11-140L24.3, ATP5MC1, SKP1, COMMD3, PSMA6, GOLPH3L, RPL35P4, RNF113A, SVBP, PCID2, SDHD, DACH1, TECRP1, BNIP1, NHP2P2, ALG8, TPI1, TMEM167A, PSMA2, NPM1P47, PSME1,
RP4-800G7.1, MAIP1, EIF2B3, TDRD15, SLC25A5, ZNF552, SSR4, RP11-501M7.1, TMEM205, PEMT, TIMM17B, BKGD, HNRNPC, MTND2P19, AGK, RPL7P12, EEF1B2P5, PDCD10, C3orf38, DCTN6, ORC3, RANGRF, MRPL55, PSMA3, BDH2,
RP11-572P18.1, TMEM256, AGO1, EFL1P1, LYSET, OSTCP8, NFU1, DYNLT1, COPS3, ATP6V1G1, NUDT16L2P, RPL21P129, RP11-1305N21.3, RPL31P33, ATP5MC2, MRPL43, PPP1R2P10, PLGRKT, PGAP2, THYN1, ATAD1, RPS13, PDHB, BACC1, SNRPD2,
NDUFA9, ZNF695, SRPRB, YBX1P8, ASF1A, XRCC6P3, ATP6V1F, SNRPC, APOH, WASHC3, CTD-2244C20.1, APEX1, PPIL1, RP11-44K6.5, HEATR5B, HSF2BP, PSMD6, GSTP1, PDCL3P3, RP11-557F20.2, PSENEN, ELP6, TMEM216, RPS3AP34, SSU72P1,
ATP5PF, RPLP1P13, RARS1, COMMD3-BMI1, RP11-8H2.1, CUEDC2, TXNL1, LAMB4, EMC4, AC018442.1, HIGD2A, GTF2H2C_2, EPX, MAPK1IP1L, ST20-MTHFS, C11orf98, RP11-402G3.6, XRCC6P5, RP11-480I12.9, MPC1, RP11-254B13.4, NOP10, CCDC28B, RP11-50D9.1, UQCRH
